Organism: Homo sapiens
Source: Enrichr library DepMap CRISPR GeneDependency CellLines 2023
Set type: genes whose CRISPR knockout reduces the fitness of a cancer cell line
Resource: https://depmap.org/

Genes (383):
MRPL14, VPS36, TACC3, CAD, MARCHF9, WASHC2C, MRPL15, ARHGAP30, RNF181, MICOS10, TSSK4, KGD4, MRPL28, HAPLN2, MRPL16, MED10, HCCS, CDK5R1, COX5B, BRCA2, TIMM8A, MRPS9, CHP1, SSH2, RTN4RL2,
GRHL2, HENMT1, RPIA, BRIP1, FPGS, MTRF1L, SNAP29, ACAD9, RMND1, UBAP2L, RCC1L, KCTD5, PCNX3, PROCA1, RAB1A, MT2A, MRPS31, HDAC2, PAQR8, FKBP1A, QRSL1, NAA35, MYLK2, TCAP, XRRA1,
TRIM43, PIGH, NPRL2, USP18, MT1G, NARS2, HDHD5, L1CAM, FBXO42, UBE2H, DHODH, TWF1, FANCM, LGALS9B, TRMT10C, IMMT, BRD2, PFDN4, BCAP31, HSD17B12, KMT2D, FANCI, C2orf68, TRAPPC13, ATG101,
TAF6L, ATP5MG, ZC3H13, SLC7A5, TACO1, PNMT, GPRIN2, POLR2M, SLC25A51, C1orf122, PGAP3, ERAL1, FARS2, VKORC1L1, SDHA, DGCR6, NDUFS3, GSDMA, BARD1, BCS1L, CCDC12, AKIRIN1, PRUNE1, UQCC1, CNOT7,
ALAS1, IKBKB, SACK1C, TUFM, TIMMDC1, TMEM106A, HNRNPA0, HSD17B10, SNRNP48, GOLGA6D, MRPS27, MRPL58, SVBP, LTBP3, KRT10, CASC3, INHBE, SELENOH, COX4I1, RARS2, MRPS18B, RELA, NDUFA8, AHCYL1, RFK,
DERL2, SREK1, CSDE1, CLPX, NDUFB2, ATG3, PDCD5, SPAG5, LRRC37A2, EPC1, MIX23, UQCC3, NFU1, YME1L1, USE1, PYURF, TIMM17A, NDUFAF7, MIPEP, TNFSF10, ERBB2, STARD3, TEKT4, DROSHA, INTS14,
WDR26, UMPS, AARS2, IKBKG, ATP5ME, AURKAIP1, MYBL2, YPEL4, PRORP, NAMPT, IMPDH2, NDUFS2, GLI1, KCNA10, RNH1, DDN, TSC22D2, EARS2, NUDT16L1, KCND3, UBE2T, TNPO1, CYC1, NBR1, LTB4R,
GCSH, CCDC51, TMEM242, KIFBP, MRPL19, NDUFC1, UQCRB, CPD, NDUFA3, GJA3, MRPL9, NSMCE1, DLST, SPAG9, TMEM11, ZBTB7B, DHX30, NDUFV2, MRPL24, STX4, RANBP1, PDSS1, CEBPB, CCDC6, SAP130,
ANKRD17, KCNC4, COX10, NR2C2AP, CUL2, NUP58, NDUFA13, DLD, CEP43, MRPL23, TOR2A, COQ2, TRUB2, GATC, NDUFV1, AKTIP, INTS10, SLC25A5, TGOLN2, SLC38A2, XPR1, DGCR6L, GLRX5, FAM168A, RBM15,
COX6B1, CCDC184, MMADHC, NDUFA2, LENG1, NDUFB6, MRPL44, TMX2, TRPS1, TEFM, C1QBP, SLC3A2, FOXA1, CHCHD3, MED15, MRPL18, RBM10, NOA1, PPTC7, NDUFS7, MRPL3, TRAF2, SSX5, LRRC37B, GCN1,
GSDMB, MRPL17, SEC23B, YPEL1, PDE12, CLPP, CXCL2, TSC1, FAAP100, PARS2, SUPT20H, MPV17L2, MRPL50, COX18, COASY, AKT1, MRPL13, LIAS, RSPH9, TAFAZZIN, NDUFB8, IGLON5, ORMDL3, FADD, TADA3,
TSEN34, POLR3D, PSRC1, PDHA1, TRIM61, SLC25A15, HSF1, MRPS35, C17orf58, MRM2, SUCLA2, NDUFB11, BIRC2, MRPS2, TBL1XR1, SLC33A1, MIMS1, BLTP2, SCARF2, NDUFB4, FANCL, LRRC3C, RNF31, MICOS13, LIPT1,
NSMCE2, AMBRA1, PDCL3, BIRC6, ZPBP2, CPAMD8, TSFM, NDUFAF3, HECTD1, RTN3, CPOX, IPPK, ZFP69, MRPL11, MIEN1, OR9Q2, KIDINS220, RNF169, ATG9A, AIFM3, RANBP3, CHKA, CKS2, SAMD4B, RICTOR,
UAP1, COMT, TWNK, RB1CC1, IKZF3, ENDOG, BMF, NDUFA1, TSC2, COX15, PRKAG1, CS, PIK3CA, GP1BB, BAD, TAF1D, LIN54, C12orf56, UQCRQ, C3orf38, PDHB, SUCLG1, NDUFA6, MBTD1, PNISR,
METTL17, SIGLEC11, MRPL48, NDUFS1, C18ORF21, CACNB3, C17orf75, UQCC2, E2F1, BAP1, MRPL12, EPOP, GPATCH8, CLCC1, MRPS25, FOXK1, FANCF, BRAT1, MRPS28, SDHB, KRAS, LGALS9, PRPF39, POM121, GOSR1,
YJEFN3, CLUH, DDX19A, IMPA2, VAT1, ACACA, SDHAF2, IDH3A

Set: SUM-190PT
